Relations of Homo sapiens MTNAP1 in MSigDB transcription factor motif sets, through Pathway Commons

MTNAP1 has its expression controlled by ELK1; PAX4; SF1.